microRNA set: Acute myeloid leukemia
Species: Mus musculus
Database: miEAA, KEGG mature

microRNAs (179):
mmu-miR-193b-3p, mmu-miR-466b-3p, mmu-miR-135a-2-3p, mmu-miR-20a-5p, mmu-miR-342-3p, mmu-miR-223-3p, mmu-miR-466l-3p, mmu-miR-467g, mmu-miR-1187, mmu-miR-129-5p, mmu-miR-206-3p, mmu-miR-221-3p, mmu-miR-26b-5p, mmu-miR-1192, mmu-miR-449a-5p, mmu-miR-106b-5p, mmu-miR-143-3p, mmu-miR-155-5p, mmu-miR-3473c, mmu-miR-224-5p, mmu-miR-208b-3p, mmu-miR-26a-5p, mmu-miR-466e-3p, mmu-let-7c-5p, mmu-miR-126a-3p,
mmu-miR-124-3p, mmu-miR-222-3p, mmu-miR-466q, mmu-miR-1896, mmu-miR-125b-2-3p, mmu-miR-214-3p, mmu-miR-495-3p, mmu-miR-362-5p, mmu-miR-878-5p, mmu-miR-127-3p, mmu-miR-511-3p, mmu-miR-1983, mmu-miR-466a-3p, mmu-miR-29b-3p, mmu-miR-5114, mmu-miR-466p-3p, mmu-miR-19b-3p, mmu-miR-1198-5p, mmu-miR-329-3p, mmu-miR-3095-5p, mmu-miR-148b-3p, mmu-miR-134-5p, mmu-miR-669f-3p, mmu-miR-207, mmu-miR-101a-3p,
mmu-miR-344f-3p, mmu-miR-103-3p, mmu-miR-669a-3p, mmu-miR-128-3p, mmu-miR-1897-5p, mmu-let-7b-5p, mmu-miR-145a-5p, mmu-miR-199a-3p, mmu-miR-669c-3p, mmu-miR-883b-3p, mmu-miR-466o-3p, mmu-miR-546, mmu-miR-709, mmu-miR-201-5p, mmu-miR-466a-5p, mmu-miR-412-3p, mmu-miR-296-3p, mmu-miR-106a-5p, mmu-miR-182-5p, mmu-miR-126a-5p, mmu-miR-466e-5p, mmu-miR-101b-3p, mmu-miR-146b-5p, mmu-miR-15a-5p, mmu-miR-122-5p,
mmu-miR-3064-5p, mmu-miR-3971, mmu-miR-24-3p, mmu-miR-344d-3p, mmu-miR-466i-5p, mmu-miR-150-5p, mmu-miR-297b-3p, mmu-miR-297a-5p, mmu-miR-410-3p, mmu-miR-491-5p, mmu-miR-18a-5p, mmu-miR-291b-3p, mmu-miR-499-5p, mmu-miR-125b-5p, mmu-miR-466d-3p, mmu-miR-29c-3p, mmu-miR-466i-3p, mmu-miR-425-5p, mmu-miR-873a-5p, mmu-miR-1b-5p, mmu-miR-343, mmu-miR-1927, mmu-miR-539-3p, mmu-miR-3068-5p, mmu-miR-452-5p,
mmu-miR-342-5p, mmu-miR-17-5p, mmu-miR-344e-3p, mmu-miR-3078-5p, mmu-miR-27a-3p, mmu-miR-30c-5p, mmu-miR-7b-5p, mmu-miR-467e-5p, mmu-miR-666-3p, mmu-miR-208a-5p, mmu-miR-340-5p, mmu-miR-5116, mmu-miR-30e-5p, mmu-miR-148a-3p, mmu-miR-653-5p, mmu-miR-3475-3p, mmu-miR-692, mmu-miR-466f-3p, mmu-miR-466n-3p, mmu-miR-2183, mmu-miR-152-3p, mmu-miR-3085-3p, mmu-miR-1898, mmu-miR-381-3p, mmu-miR-27b-3p,
mmu-miR-5101, mmu-miR-669o-3p, mmu-miR-1199-5p, mmu-miR-3077-3p, mmu-miR-467b-5p, mmu-miR-669m-3p, mmu-miR-690, mmu-miR-466d-5p, mmu-miR-34a-5p, mmu-miR-1960, mmu-miR-378a-3p, mmu-miR-302a-3p, mmu-miR-466m-3p, mmu-miR-149-5p, mmu-miR-29b-1-5p, mmu-miR-669b-5p, mmu-miR-883a-5p, mmu-miR-195a-5p, mmu-miR-188-5p, mmu-miR-451a, mmu-miR-703, mmu-miR-16-5p, mmu-miR-125a-5p, mmu-miR-345-3p, mmu-miR-1958,
mmu-miR-466l-5p, mmu-miR-181d-5p, mmu-miR-93-5p, mmu-miR-181a-5p, mmu-miR-324-3p, mmu-miR-466p-5p, mmu-miR-144-3p, mmu-miR-136-5p, mmu-miR-362-3p, mmu-miR-9-5p, mmu-miR-758-3p, mmu-miR-208a-3p, mmu-miR-377-3p, mmu-miR-467f, mmu-miR-467h, mmu-miR-450b-5p, mmu-miR-883a-3p, mmu-miR-463-3p, mmu-miR-370-3p, mmu-miR-669a-3-3p, mmu-miR-466c-3p, mmu-miR-376b-3p, mmu-miR-5133, mmu-miR-210-3p, mmu-miR-466k,
mmu-miR-3089-5p, mmu-miR-99b-5p, mmu-miR-3106-5p, mmu-miR-7a-5p
